# Pituitary gland - Gonadotropes (cell type enriched in tissue)

Organism: Homo sapiens
Source: Human Protein Atlas

Genes (162):
ST3GAL4, CTXND2, SPOCK2, NEFM, COL6A1, INSYN2A, COL2A1, CGA, PRH1, CDH8, RAX2, ESR1, KRT40, CKMT2, MYZAP, ST18, PEG3, ADPRHL1, MLXIPL, SPINK2, HSH2D, SLC1A6, SAXO3, SLC1A4, KHDC1L,
AMPD3, OVOL2, TRBV7-2, UGT2A1, LRRC20, RASGRF1, LIPC, SLC30A10, SHH, TAF7L, DDN, FSHB, KCNS1, GPD1, SLC34A3, ATP1A3, HNF4G, RTBDN, KLHL41, TDO2, ERN2, MC2R, GPC5, GAS2, OPN4,
SHISA8, GNG8, RYR3, CLCNKA, GCOM1, PSG8, SCGB3A1, PPP1R27, CIB4, FNDC10, TGFBR3L, MDK, DUSP29, CGB3, GPC4, WNT9A, CGB5, RNF128, C11orf87, TRBV20OR9-2, VSTM1, CDT1, GPX2, MGAT5B, SLC51A,
GLRA2, TOMT, LMOD3, CGB7, ORMDL3, ANKRD18B, MPPED1, HLA-G, MYO7A, IRX1, DGCR6, AMZ1, PTPRH, MAMSTR, FABP3, KCNA7, HCRTR2, VSTM5, EYA1, IMPDH1, CGB8, STAB2, ELAVL3, NR5A1, SAXO4,
GAD2, NMRK2, COL26A1, TRIM55, PSEN2, SLC7A14, AGMAT, SSTR3, PLD3, SPINK13, CD8B2, PON3, TOX, PPP1R1C, MYO1A, LMX1B, ACP7, ESPNL, SEMG2, GNRHR, ZDHHC19, PGR, TTC24, VPREB3, KLC3,
CHRNA1, CCDC69, GNPTG, CERS1, RNF224, SOX3, DHRS2, ETV3L, FBP1, UGT3A1, ACHE, TRBV20-1, VASH2, ASB5, DHH, FOXI2, HCN4, KCNK3, SSC4D, THBS4, PDYN, ATP2B3, FRMPD1, CYP2W1, WNT4,
PPP1R13L, SEMA7A, GJB7, GGT6, SEC14L5, CHRNA4, IGDCC4, LHB, WNK3, MMP13, ADGRB1, NECTIN1
